Curated Gene Ontology annotations of one organism
Evidence codes: ISS sequence or structural similarity

axon (cellular component, GO:0030424)
- N332_08625 (Neuronal acetylcholine receptor subunit alpha-7): located in, ISS (part of midbrain; part of diencephalic nucleus; part of neuropil)

bicellular tight junction (cellular component, GO:0005923)
- N332_07944 (Alpha-actinin-1): located in, ISS

cell body (cellular component, GO:0044297)
- N332_14756 (Actin, aortic smooth muscle): located in, ISS (part of mesenchymal stem cell)

cell leading edge (cellular component, GO:0031252)
- N332_05220 (Cysteine and glycine-rich protein 1): located in, ISS
- N332_07944: located in, ISS

cytoplasm (cellular component, GO:0005737)
- N332_02741 (Myoglobin): located in, ISS (part of pigmented layer of retina; part of outer plexiform layer of retina; part of retinal ganglion cell; part of camera-type eye photoreceptor cell)
- N332_05220: located in, ISS
- N332_04062 (Aquaporin-5): located in, ISS (part of crypt of Lieberkuhn of jejunum)
- N332_14756: located in, ISS (part of mesenchymal stem cell)
- N332_08625: located in, ISS (part of midbrain; part of diencephalic nucleus; part of neuropil)

cytoskeleton (cellular component, GO:0005856)
- N332_01683 (Actin, cytoplasmic 1): located in, ISS

dendrite (cellular component, GO:0030425)
- N332_08625: located in, ISS (part of midbrain; part of diencephalic nucleus; part of neuropil)

dense body (cellular component, GO:0097433)
- N332_01683: located in, ISS
- N332_07944: located in, ISS

extracellular region (cellular component, GO:0005576)
- N332_12110 (Ribosome receptor lysine/proline rich domain-containing protein): located in, ISS
- N332_05207 (Thyroglobulin type-1 domain-containing protein): located in, ISS
- N332_14004 (Growth/differentiation factor 8): located in, ISS

filopodium (cellular component, GO:0030175)
- N332_14756: located in, ISS (part of mesenchymal stem cell)

focal adhesion (cellular component, GO:0005925)
- N332_05220: located in, ISS
- N332_01683: located in, ISS
- N332_07944: located in, ISS

inner dense plaque of desmosome (cellular component, GO:0090637)
- N332_07944: located in, ISS

lamellipodium (cellular component, GO:0030027)
- N332_07944: located in, ISS
- N332_14756: located in, ISS (part of mesenchymal stem cell)

lateral plasma membrane (cellular component, GO:0016328)
- N332_07944: located in, ISS

membrane (cellular component, GO:0016020)
- N332_11016 (Retinoid isomerohydrolase): located in, ISS

nucleus (cellular component, GO:0005634)
- N332_14227 (c-SKI SMAD4-binding domain-containing protein): located in, ISS
- N332_06392 (Prospero domain-containing protein): located in, ISS
- N332_01551 (Actin-related protein 6): located in, ISS

outer dense plaque of desmosome (cellular component, GO:0090636)
- N332_07944: located in, ISS

perikaryon (cellular component, GO:0043204)
- N332_08625: located in, ISS (part of midbrain; part of diencephalic nucleus; part of neuropil)

perinuclear region of cytoplasm (cellular component, GO:0048471)
- N332_12110: located in, ISS

plasma membrane (cellular component, GO:0005886)
- N332_11589 (Protein kinase C alpha type): located in, ISS
- N332_01683: located in, ISS

sarcolemma (cellular component, GO:0042383)
- N332_07944: located in, ISS

secretory granule (cellular component, GO:0030141)
- N332_12110: located in, ISS

smooth muscle dense body (cellular component, GO:0030486)
- N332_07944: located in, ISS

stress fiber (cellular component, GO:0001725)
- N332_05220: located in, ISS
- N332_07944: located in, ISS

terminal web (cellular component, GO:1990357)
- N332_07944: located in, ISS

transcription regulator complex (cellular component, GO:0005667)
- N332_14227: part of, ISS

zonula adherens (cellular component, GO:0005915)
- N332_07944: located in, ISS

DNA binding, bending (molecular function, GO:0008301)
- N332_11328 (HMG box domain-containing protein): enables, ISS

DNA-binding transcription factor binding (molecular function, GO:0140297)
- N332_14227: enables, ISS

all-trans-retinyl-ester hydrolase, 11-cis retinol forming activity (molecular function, GO:0052885)
- N332_11016: enables, ISS

alpha-actinin binding (molecular function, GO:0051393)
- N332_07944: enables, ISS

bubble DNA binding (molecular function, GO:0000405)
- N332_11328: enables, ISS

carbon monoxide binding (molecular function, GO:0070025)
- N332_02741: enables, ISS

cardiolipin binding (molecular function, GO:1901612)
- N332_11016: enables, ISS

choline O-acetyltransferase activity (molecular function, GO:0004102)
- N332_05494 (Choline O-acetyltransferase): enables, ISS

four-way junction DNA binding (molecular function, GO:0000400)
- N332_11328: enables, ISS

oxygen binding (molecular function, GO:0019825)
- N332_02741: enables, ISS

phosphatidylcholine binding (molecular function, GO:0031210)
- N332_11016: enables, ISS

phosphatidylserine binding (molecular function, GO:0001786)
- N332_11016: enables, ISS

protein domain specific binding (molecular function, GO:0019904)
- N332_14227: enables, ISS

protein homodimerization activity (molecular function, GO:0042803)
- N332_14227: enables, ISS
- N332_07944: enables, ISS

sequence-specific DNA binding (molecular function, GO:0043565)
- N332_14227: enables, ISS

supercoiled DNA binding (molecular function, GO:0097100)
- N332_11328: enables, ISS

transcription corepressor activity (molecular function, GO:0003714)
- N332_03692 (Histone deacetylase 3): enables, ISS

vinculin binding (molecular function, GO:0017166)
- N332_07944: enables, ISS

DNA geometric change (biological process, GO:0032392)
- N332_11328: involved in, ISS

absorption of visible light (biological process, GO:0016038)
- N332_00717 (Rhodopsin): involved in, ISS

activation of GTPase activity (biological process, GO:0090630)
- N332_11654 (Syndecan): involved in, ISS

endochondral bone morphogenesis (biological process, GO:0060350)
- N332_02345 (Bone morphogenetic protein receptor type-2): involved in, ISS

epithelial to mesenchymal transition involved in endocardial cushion formation (biological process, GO:0003198)
- N332_12110: involved in, ISS

light absorption (biological process, GO:0016037)
- N332_00717: involved in, ISS

mesenchyme migration (biological process, GO:0090131)
- N332_14756: involved in, ISS

muscle cell proliferation (biological process, GO:0033002)
- N332_14004: involved in, ISS

negative regulation of DNA-templated transcription (biological process, GO:0045892)
- N332_14227: involved in, ISS

negative regulation of appetite (biological process, GO:0032099)
- N332_10872 (Glucagon / GIP / secretin / VIP family domain-containing protein): involved in, ISS

negative regulation of myoblast proliferation (biological process, GO:2000818)
- N332_14004: involved in, ISS

negative regulation of satellite cell differentiation (biological process, GO:1902725)
- N332_14004: involved in, ISS
- N332_11654: involved in, ISS

negative regulation of skeletal muscle satellite cell proliferation (biological process, GO:1902723)
- N332_14004: involved in, ISS
- N332_11654: involved in, ISS

positive regulation of cartilage development (biological process, GO:0061036)
- N332_02345: involved in, ISS

positive regulation of gene expression (biological process, GO:0010628)
- N332_14756: involved in, ISS (has input UniProtKB:E1C3A6)

positive regulation of protein localization to plasma membrane (biological process, GO:1903078)
- N332_11654: involved in, ISS

positive regulation of protein tyrosine kinase activity (biological process, GO:0061098)
- N332_11654: involved in, ISS

proteoglycan biosynthetic process (biological process, GO:0030166)
- N332_02345: involved in, ISS

regulation of protein localization to plasma membrane (biological process, GO:1903076)
- N332_11654: involved in, ISS

response to dexamethasone (biological process, GO:0071548)
- N332_05938 (Solute carrier family 2, facilitated glucose transporter member 1): involved in, ISS (occurs in myoblast)

response to growth hormone (biological process, GO:0060416)
- N332_05494: involved in, ISS (occurs in cholinergic neuron; occurs in spinal cord)

response to insulin (biological process, GO:0032868)
- N332_05938: involved in, ISS (occurs in myoblast)

sarcomere organization (biological process, GO:0045214)
- N332_07944: involved in, ISS (occurs in skeletal muscle myoblast)

skeletal muscle fiber development (biological process, GO:0048741)
- N332_07944: involved in, ISS (occurs in skeletal muscle myoblast)

skeletal muscle satellite cell migration (biological process, GO:1902766)
- N332_11654: involved in, ISS

wound healing, spreading of cells (biological process, GO:0044319)
- N332_11654: involved in, ISS

Organism: Mesitornis unicolor
